Organism: Macaca mulatta
Source: Gene Ontology annotations
Aspect: biological process
Evidence codes: IEA electronic annotation

Genes annotated directly (1):
- TGFB2 (transforming growth factor beta 2): involved in, IEA

GO term: regulation of apoptotic process involved in outflow tract morphogenesis
Any process that modulates the frequency, rate or extent of apoptotic process involved in outflow tract morphogenesis.
Identifier: GO:1902256
Parent terms: is a regulation of apoptotic process involved in development
Regulates: regulates apoptotic process involved in outflow tract morphogenesis
